microRNA set: positive regulation of response to endoplasmic reticulum stress (GO:1905898)
Species: Mus musculus
Database: miEAA, GO Annotations indirect mature

microRNAs (9):
- mmu-miR-15a-5p
- mmu-miR-148a-3p
- mmu-miR-200b-3p
- mmu-miR-20a-5p
- mmu-miR-16-5p
- mmu-miR-541-5p
- mmu-miR-135a-5p
- mmu-miR-17-5p
- mmu-miR-106a-5p
